Phenotype: decreased cellular glutamate level
Species: Schizosaccharomyces pombe
Database: PomBase single-locus phenotype annotations
Description: A cell phenotype observed in the vegetative growth phase of the life cycle in which the amount of L-glutamate measured in a cell is lower than normal.
Identifier: FYPO:0001563
Synonyms: decreased cellular glutamate level during vegetative growth; decreased cellular L-glutamate level; reduced cellular glutamate level
Parent terms: is a decreased level of substance in cell during vegetative growth
Child terms with annotated genes: decreased vacuolar glutamate level (1)

Genes whose perturbation gives this phenotype (2):
- cox6 (cytochrome c oxidase subunit VI): cox6delta (deletion, Substance quantification) PMID:37164017
- atg22 (vacuolar amino acid transmembrane transporter Atg22): atg22delta (deletion, Substance quantification) PMID:21307582
